PREX2 (Homo sapiens): relations recorded in MSigDB transcription factor motif sets

PREX2 has its expression controlled by ATF2; FOXF2; FOXJ2; FOXL1; FOXO1; FOXO4; GFI1; HLF; HNF1A; LEF1; MYOD1; NFIL3; ONECUT1; PBX1; PRRX2; REPIN1; SOX5; SRY; TFAP4; TP53; ZEB1.